negative regulation of protein K48-linked ubiquitination (GO:0061944)
Mus musculus, miEAA, GO Annotations indirect mature

microRNAs (18):
mmu-miR-1264-3p, mmu-miR-3071-5p, mmu-miR-30e-5p, mmu-miR-3110-3p, mmu-miR-329-3p, mmu-miR-362-3p, mmu-miR-466f-3p, mmu-miR-466i-3p, mmu-miR-466q, mmu-miR-467f, mmu-miR-509-5p, mmu-miR-541-5p, mmu-miR-665-3p, mmu-miR-669c-3p, mmu-miR-6999-5p, mmu-miR-7033-5p, mmu-miR-7054-5p, mmu-miR-7222-3p
